Gene list: TG(18:0/24:1(15Z)/18:3(9Z,12Z,15Z))
Species: Homo sapiens
Database: Harmonizome dataset HMDB Metabolites of Enzymes
Link: http://www.hmdb.ca/metabolites/HMDB45066
Set type: metabolite
Association: protein-metabolite associations by manual literature curation
Measurement: association by literature curation

Genes (34):
- MOGAT2 (monoacylglycerol O-acyltransferase 2)
- APOA4 (apolipoprotein A4)
- LPL (lipoprotein lipase)
- DGAT2 (diacylglycerol O-acyltransferase 2)
- LIPE (lipase E, hormone sensitive type)
- APOB (apolipoprotein B)
- PNLIP (pancreatic lipase)
- P4HB (prolyl 4-hydroxylase subunit beta)
- APOA5 (apolipoprotein A5)
- PNLIPRP1 (pancreatic lipase related protein 1)
- SLC27A1 (solute carrier family 27 member 1)
- MGLL (monoglyceride lipase)
- APOC3 (apolipoprotein C3)
- MTTP (microsomal triglyceride transfer protein)
- PNLIPRP2 (pancreatic lipase related protein 2 (gene/pseudogene))
- PNPLA4 (patatin like domain 4, phospholipase and triacylglycerol lipase)
- CPT1B (carnitine palmitoyltransferase 1B)
- APOE (apolipoprotein E)
- LIPF (lipase F, gastric type)
- CETP (cholesteryl ester transfer protein)
- LIPA (lipase A, lysosomal acid type)
- LIPC (lipase C, hepatic type)
- CES1 (carboxylesterase 1)
- CD36 (CD36 molecule (CD36 blood group))
- CEL (carboxyl ester lipase)
- APOA1 (apolipoprotein A1)
- LIPG (lipase G, endothelial type)
- MOGAT3 (monoacylglycerol O-acyltransferase 3)
- MOGAT1 (monoacylglycerol O-acyltransferase 1)
- CPT2 (carnitine palmitoyltransferase 2)
- CPT1A (carnitine palmitoyltransferase 1A)
- DGAT1 (diacylglycerol O-acyltransferase 1)
- PNPLA3 (patatin like domain 3, 1-acylglycerol-3-phosphate O-acyltransferase)
- PLB1 (phospholipase B1)
